Organism: Schizosaccharomyces pombe
Source: PomBase single-locus phenotype annotations

Genes whose perturbation gives this phenotype (7):
- dli1 (meiotic dynein intermediate light chain Dli1/Dil1): dli1delta (deletion, microscopy) PMID:20298435
- fml1 (ATP-dependent 3' to 5' DNA helicase): fml1delta (deletion, microscopy) PMID:22723423
- mus81 (Holliday junction resolvase subunit Mus81): mus81delta (deletion, microscopy) PMID:22723423
- pds5 (sister chromatid cohesion factor Pds5): pds5delta (deletion, cell growth assay) PMID:11861765
- rec8 (meiotic cohesin complex kleisin subunit Rec8): rec8-110 (unknown, Not assayed or wild type, microscopy) PMID:8536990
- sfr1 (DNA recombination mediator Sfr1): sfr1delta (deletion, microscopy) PMID:22723423
- tfs1 (transcription elongation factor Tfs1): tfs1+ (wild_type, Overexpression, cell growth assay) PMID:37052630

Further genes annotated to more specific terms (33):
bub1 cut1 skp1 sey1 hta1 mis12 rec11 rec7 klp5 cnp3 rec12 mal3 meu13 csm1 klp6 ark1 sgo1 fbh1 shk2 bub3 tht1 alp14 ssm4 rec10 mde2
akr1 mph1 par1 hta2 swi6 cnp1 mde4 moa1

Phenotype: unequal meiotic chromosome segregation
A cellular process phenotype in which chromosomes are not segregated equally to the two spindle poles in a meiotic nuclear division.
Identifier: FYPO:0000925
Synonyms: abnormal meiotic chromosome disjunction
Parent terms: is a abnormal meiotic chromosome segregation
Child terms with annotated genes: unequal homologous chromosome segregation (20); sister chromatid nondisjunction at meiosis II (19)
